myotonic dystrophy type 2
Rattus norvegicus, Rat Genome Database disease ontology annotations

A myotonic disease that is characterized by myotonia and progressive, proximal muscle wasting and weakness affecting the skeletal and smooth muscles of the neck, shoulders, elbows and hips and has material basis in the autosomal dominant inheritance of the CNBP (ZNF9) gene containing an expansion of a CCTG repeat in intron one.

Identifier: DOID:0050759
Synonyms: proximal myotonic dystrophy; proximal myotonic myopathy; Ricker disease; Ricker syndrome
Parent terms: is a myotonic disease
Evidence codes: ISO sequence orthology

Genes annotated directly (1):
- Cnbp (CCHC-type zinc finger, nucleic acid binding protein): ISO from OMIM; ISO from ClinVar PMID:25741868
